Organism: Homo sapiens
Source: Gene Ontology annotations
Aspect: biological process
Evidence codes: IDA direct assay; IEA electronic annotation

Genes annotated directly (2):
- BMP10 (bone morphogenetic protein 10): involved in, IDA PMID:17921333
- ACACB (acetyl-CoA carboxylase beta): involved in, IEA

Further genes annotated to more specific terms (17):
APLNR, ATP2B4, ERRFI1, FOXO1, LMNA, MIR17, MIR199A1, MIR208A, MIR20A, MIR214, MIR25, MIR34B, MIR34C, MLIP, PPARG, SMAD3, TRPC3

GO term: regulation of cardiac muscle hypertrophy in response to stress
Any process that modulates the frequency, rate or extent of cardiac muscle hypertrophy in response to stress.
Identifier: GO:1903242
Parent terms: is a regulation of cardiac muscle hypertrophy; is a regulation of cardiac muscle adaptation; is a regulation of response to stress
Regulates: regulates cardiac muscle hypertrophy in response to stress
Child terms with annotated genes: negative regulation of cardiac muscle hypertrophy in response to stress (10); positive regulation of cardiac muscle hypertrophy in response to stress (9)
